# regulation of protein export from nucleus

Organism: Macaca mulatta
Source: Gene Ontology annotations
Aspect: biological process
Evidence codes: IBA biological aspect of ancestor; IEA electronic annotation

Any process that modulates the frequency, rate or extent of the directed movement of proteins from the nucleus to the cytoplasm.

Genes annotated directly (1):
- UHMK1 (U2AF homology motif kinase 1): involved in, IBA; IEA

Genes annotated directly: involved in, IEA (4):
FRAT1, PTPN14, GSK3B, SIRT7

Further genes annotated to more specific terms (17):
RAPGEF3, SFN, BARD1, RANGAP1, BAG3, SIRT6, EMD, PRP4K, PARK7, MLLT6, YWHAE, GAS6, XPO4, CAMK1, SP100, FAM76B, RBM22

Identifier: GO:0046825
Synonyms: regulation of protein export from cell nucleus; regulation of protein export out of nucleus; regulation of protein transport from nucleus to cytoplasm; regulation of protein-nucleus export
Parent terms: is a regulation of intracellular protein transport; is a regulation of nucleocytoplasmic transport
Regulates: regulates protein export from nucleus
Child terms with annotated genes: negative regulation of protein export from nucleus (5); positive regulation of protein export from nucleus (12)
